Gene list: GOBP_NEGATIVE_REGULATION_OF_EPITHELIAL_CELL_PROLIFERATION
Species: Mus musculus
Database: MSigDB 2026.2.Mm, GO biological process
Description: negative regulation of epithelial cell proliferation
Exact source: GO:0050680

Members (154):
Dab2ip, Intu, Sfrp1, Cdh1, Dusp10, Men1, Tnf, Cxcr3, Stk11, Ift74, Ceacam1, Gpc3, Kdf1, Rb1, Mef2c, Nupr1, Rap1gap, Sparc, Etv4, Atoh8, Ceacam2, Sulf1, Ift57, Suz12, Sav1,
Il12b, Dsc1, Rgcc, Pex2, Snai2, Apoe, Wnt5a, Atp5f1a, Ift52, Gkn3, B2m, Tgfbr1, Mtss1, Lims2, Il12a, Col4a3, Fgfr3, Cdk6, Wfdc1, Nr2f2, Cdc73, Pparg, Nkx3-1, Ptn, Gja1,
Pdcd10, Lims1, Tnmd, Phb2, Gata3, Gdf5, Cd109, Alox5, Tinf2, Eaf2, Nlrc3, Ccl2, Ghrl, Muc16, Ppard, Bmp4, Prl, Sfrp2, Ar, A4gnt, Stat1, Zfas1, Cask, Maged1, Celf1,
Runx3, Vash1, Dll4, Slurp1, Cpb2, Cav2, Nkx2-9, Nfib, Lrp6, Krt4, Dlk1, Dab2, Nppb, Eng, Wdr13, Serpinf1, Efnb2, Robo1, Atf2, Ift88, Ift172, Npm1, Ctsl, Vdr, Rida,
Rgn, Med1, Klf9, Ift122, Tsc2, Thbs1, Marveld3, Gdf2, Cdkn1b, Brca2, Hpn, Apc, Nf1, Cdkn1c, Cnmd, Tmigd1, Flt1, Wnt10b, Aqp11, Isl1, Smo, Ptprk, Ager, Aimp1, Pten,
Eppk1, Ptch1, Atp5if1, Sox9, Mmrn2, Cdkn2a, Wdr77, Fgfr2, Pax6, Esr2, Sfn, Tgfbr3, Ngfr, Synj2bp, Gata6, Tgfb2, Krit1, Apoh, Jund, Ptprm, Ahr, Mcc, Gas1, Acvrl1, Tgfb1,
Cdkn2b, Cav1, Dlg1, Ift80
